Organism: Mus musculus
Source: Enrichr library MGI Mammalian Phenotype Level 4 2024
Set type: genes associated with a phenotype
Resource: http://www.informatics.jax.org/

Genes (72):
- Wbp2 (WW domain binding protein 2)
- Fcho2 (FCH domain only 2)
- Tmem51 (transmembrane protein 51)
- Commd9 (COMM domain containing 9)
- Vil1 (villin 1)
- Arhgap17 (Rho GTPase activating protein 17)
- P3h2 (prolyl 3-hydroxylase 2)
- Gmip (Gem-interacting protein)
- Vps13c (vacuolar protein sorting 13C)
- Cxcr2 (C-X-C motif chemokine receptor 2)
- Tff1 (trefoil factor 1)
- Sag (S-antigen, retina and pineal gland (arrestin))
- Pes1 (pescadillo ribosomal biogenesis factor 1)
- Comt (catechol-O-methyltransferase)
- Nhp2 (NHP2 ribonucleoprotein)
- Arpc4 (actin related protein 2/3 complex, subunit 4)
- Col4a5 (collagen, type IV, alpha 5)
- Map3k1 (mitogen-activated protein kinase kinase kinase 1)
- Eps8l2 (EPS8-like 2)
- Ap3s2 (adaptor-related protein complex 3, sigma 2 subunit)
- Fbxo7 (F-box protein 7)
- Pfn1 (profilin 1)
- Irgm1 (immunity-related GTPase family M member 1)
- Sik3 (SIK family kinase 3)
- Syt4 (synaptotagmin IV)
- Hddc2 (HD domain containing 2)
- Ppy (pancreatic polypeptide)
- Usp21 (ubiquitin specific peptidase 21)
- Dcbld2 (discoidin, CUB and LCCL domain containing 2)
- Zranb2 (zinc finger, RAN-binding domain containing 2)
- Slc16a2 (solute carrier family 16 (monocarboxylic acid transporters), member 2)
- Tex261 (testis expressed gene 261)
- Pank3 (pantothenate kinase 3)
- Usp15 (ubiquitin specific peptidase 15)
- Slc7a2 (solute carrier family 7 (cationic amino acid transporter, y+ system), member 2)
- Slc17a7 (solute carrier family 17 (sodium-dependent inorganic phosphate cotransporter), member 7)
- Dbn1 (drebrin 1)
- Elk4 (ETS transcription factor ELK4)
- Nedd1 (neural precursor cell expressed, developmentally down-regulated gene 1)
- Itch (itchy, E3 ubiquitin protein ligase)
- Aff3 (AF4/FMR2 family, member 3)
- Armc2 (armadillo repeat containing 2)
- Slc7a8 (solute carrier family 7 (cationic amino acid transporter, y+ system), member 8)
- Pam (peptidylglycine alpha-amidating monooxygenase)
- Dynll1 (dynein light chain LC8-type 1)
- Slc5a7 (solute carrier family 5 (choline transporter), member 7)
- Susd6 (sushi domain containing 6)
- Gda (guanine deaminase)
- Col4a2 (collagen, type IV, alpha 2)
- Jmjd4 (jumonji domain containing 4)
- Prkaa2 (protein kinase, AMP-activated, alpha 2 catalytic subunit)
- Med23 (mediator complex subunit 23)
- Wrap53 (WD repeat containing, antisense to Trp53)
- Pex3 (peroxisomal biogenesis factor 3)
- Izumo1r (IZUMO1 receptor, JUNO)
- Snx8 (sorting nexin 8)
- Pdgfrb (platelet derived growth factor receptor, beta polypeptide)
- Zmym4 (zinc finger, MYM-type 4)
- Akap9 (A kinase anchor protein 9)
- Clpp (caseinolytic mitochondrial matrix peptidase proteolytic subunit)
- Gdap2 (ganglioside-induced differentiation-associated-protein 2)
- Tmem178b (transmembrane protein 178B)
- Vgf (VGF nerve growth factor inducible)
- Tnip1 (TNFAIP3 interacting protein 1)
- Atxn3 (ataxin 3)
- Arpc1b (actin related protein 2/3 complex, subunit 1B)
- Amfr (autocrine motility factor receptor)
- Man2b2 (mannosidase 2, alpha B2)
- Galnt18 (polypeptide N-acetylgalactosaminyltransferase 18)
- Csnk1g3 (casein kinase 1, gamma 3)
- Hexb (hexosaminidase B)
- Ap2a2 (adaptor-related protein complex 2, alpha 2 subunit)

Gene list: Decreased Circulating Fructosamine Level MP:0010088
